Chemotaxis
Homo sapiens, Human Protein Atlas

Genes (96):
- CXCL17 (C-X-C motif chemokine ligand 17)
- PTAFR (platelet activating factor receptor)
- XCL2 (X-C motif chemokine ligand 2)
- CCL3 (C-C motif chemokine ligand 3)
- PIP5K1C (phosphatidylinositol-4-phosphate 5-kinase type 1 gamma)
- MOSPD2 (motile sperm domain containing 2)
- CXCR2 (C-X-C motif chemokine receptor 2)
- OR1D2 (olfactory receptor family 1 subfamily D member 2)
- CTSG (cathepsin G)
- PDGFRA (platelet derived growth factor receptor alpha)
- CXCL16 (C-X-C motif chemokine ligand 16)
- CXCR3 (C-X-C motif chemokine receptor 3)
- CMTM8 (CKLF like MARVEL transmembrane domain containing 8)
- LGALS9 (galectin 9)
- CXCL8 (C-X-C motif chemokine ligand 8)
- SLIT2 (slit guidance ligand 2)
- CX3CL1 (C-X3-C motif chemokine ligand 1)
- PIK3CG (phosphatidylinositol-4,5-bisphosphate 3-kinase catalytic subunit gamma)
- CCL4 (C-C motif chemokine ligand 4)
- S100A8 (S100 calcium binding protein A8)
- HMGB2 (high mobility group box 2)
- CREB3 (cAMP responsive element binding protein 3)
- ECSCR (endothelial cell surface expressed chemotaxis and apoptosis regulator)
- ROBO2 (roundabout guidance receptor 2)
- CCL21 (C-C motif chemokine ligand 21)
- CXCL14 (C-X-C motif chemokine ligand 14)
- CCL28 (C-C motif chemokine ligand 28)
- CCL15 (C-C motif chemokine ligand 15)
- CXCL13 (C-X-C motif chemokine ligand 13)
- FPR2 (formyl peptide receptor 2)
- C5AR1 (complement C5a receptor 1)
- CCL18 (C-C motif chemokine ligand 18)
- CXCR1 (C-X-C motif chemokine receptor 1)
- PARVA (parvin alpha)
- CCL11 (C-C motif chemokine ligand 11)
- CKLF (chemokine like factor)
- CCL23 (C-C motif chemokine ligand 23)
- LECT2 (leukocyte cell derived chemotaxin 2)
- CCN1 (cellular communication network factor 1)
- FPR1 (formyl peptide receptor 1)
- CCL19 (C-C motif chemokine ligand 19)
- RARRES2 (retinoic acid receptor responder 2)
- GPR15LG (G protein-coupled receptor 15 ligand)
- CXCL11 (C-X-C motif chemokine ligand 11)
- CCL1 (C-C motif chemokine ligand 1)
- CCL7 (C-C motif chemokine ligand 7)
- PIK3CD (phosphatidylinositol-4,5-bisphosphate 3-kinase catalytic subunit delta)
- CMTM5 (CKLF like MARVEL transmembrane domain containing 5)
- CCL3L3 (C-C motif chemokine ligand 3 like 3)
- CCL17 (C-C motif chemokine ligand 17)
- FLT1 (fms related receptor tyrosine kinase 1)
- ANOS1 (anosmin 1)
- CCL24 (C-C motif chemokine ligand 24)
- C3AR1 (complement C3a receptor 1)
- CCL5 (C-C motif chemokine ligand 5)
- RNASE2 (ribonuclease A family member 2)
- CMTM7 (CKLF like MARVEL transmembrane domain containing 7)
- FPR3 (formyl peptide receptor 3)
- PLA2G6 (phospholipase A2 group VI)
- CCL25 (C-C motif chemokine ligand 25)
- ROBO1 (roundabout guidance receptor 1)
- ZNF580 (zinc finger protein 580)
- CXCL6 (C-X-C motif chemokine ligand 6)
- CXCL12 (C-X-C motif chemokine ligand 12)
- HMGB1 (high mobility group box 1)
- PPBP (pro-platelet basic protein)
- CCL20 (C-C motif chemokine ligand 20)
- CCL16 (C-C motif chemokine ligand 16)
- CMTM1 (CKLF like MARVEL transmembrane domain containing 1)
- CCL22 (C-C motif chemokine ligand 22)
- SERPIND1 (serpin family D member 1)
- AZU1 (azurocidin 1)
- PDGFRB (platelet derived growth factor receptor beta)
- CXCL2 (C-X-C motif chemokine ligand 2)
- CXCL10 (C-X-C motif chemokine ligand 10)
- CXCL3 (C-X-C motif chemokine ligand 3)
- CCL13 (C-C motif chemokine ligand 13)
- CCL2 (C-C motif chemokine ligand 2)
- CCL26 (C-C motif chemokine ligand 26)
- XCL1 (X-C motif chemokine ligand 1)
- PLGRKT (plasminogen receptor with a C-terminal lysine)
- HRG (histidine rich glycoprotein)
- S1PR1 (sphingosine-1-phosphate receptor 1)
- CMTM2 (CKLF like MARVEL transmembrane domain containing 2)
- ROBO3 (roundabout guidance receptor 3)
- TYMP (thymidine phosphorylase)
- CCL8 (C-C motif chemokine ligand 8)
- CCL4L2 (C-C motif chemokine ligand 4 like 2)
- ENPP2 (ectonucleotide pyrophosphatase/phosphodiesterase 2)
- RIPOR2 (RHO family interacting cell polarization regulator 2)
- S100A9 (S100 calcium binding protein A9)
- MSMP (microseminoprotein, prostate associated)
- CMTM3 (CKLF like MARVEL transmembrane domain containing 3)
- IL16 (interleukin 16)
- PIK3C2G (phosphatidylinositol-4-phosphate 3-kinase catalytic subunit type 2 gamma)
- PF4 (platelet factor 4)
